Organism: Rattus norvegicus
Source: Rat Genome Database disease ontology annotations
Evidence codes: ISO sequence orthology; ISS sequence or structural similarity

Genes annotated directly (1):
- Grin2d (glutamate ionotropic receptor NMDA type subunit 2D): ISO from OMIM; ISO from ClinVar PMID:25741868; ISS from MouseDO

Disease: developmental and epileptic encephalopathy 46
A developmental and epileptic encephalopathy characterized by onset in the first months or years of life of intractable seizures, global developmental delay, failure to thrive, hypotonia, hyperreflexia, and variably impaired intellectual development that has material basis in heterozygous mutation in the GRIN2D gene on chromosome 19q13.
Identifier: DOID:0080456
Synonyms: DEE46; early infantile epileptic encephalopathy 46; EIEE46; GRIN2D-RELATED CONDITION
Parent terms: is a early infantile epileptic encephalopathy; is a autosomal dominant disease; is a developmental and epileptic encephalopathy
